Organism: Mus musculus
Source: Gene Ontology annotations
Aspect: molecular function
Evidence codes: IBA biological aspect of ancestor; IDA direct assay; IEA electronic annotation; ISO sequence orthology; ISS sequence or structural similarity

Genes annotated directly (11):
- Neil2 (nei like 2 (E. coli)): enables, IEA
- Hmga2 (high mobility group AT-hook 2): enables, ISS; ISO
- Rps3 (ribosomal protein S3): enables, IDA PMID:15707971; IEA; ISO
- Aplf (aprataxin and PNKP like factor): enables, IEA; ISS; IBA; ISO
- Hmga1 (high mobility group AT-hook 1): enables, ISO
- Nthl1 (nth (endonuclease III)-like 1 (E.coli)): enables, IDA PMID:9743625; IEA; IBA; ISO
- Neil3 (nei like 3 (E. coli)): enables, IDA PMID:20185759; IEA; IBA; ISO
- Apex2: enables, IBA
- Apex1: enables, ISS; IBA; IEA; ISO
- Tatdn3 (TatD DNase domain containing 3): enables, ISS; ISO
- Neil1 (nei endonuclease VIII-like 1 (E. coli)): enables, IEA; IBA

Shown not to apply (1):
- Hmces (5-hydroxymethylcytosine (hmC) binding, ES cell specific): enables, ISS

Further genes annotated to more specific terms (5):
- Xrcc6 (X-ray repair cross complementing 6)
- Polb (polymerase (DNA directed), beta)
- Alkbh1 (alkB homolog 1, histone H2A dioxygenase)
- Xrcc5 (X-ray repair complementing 5)
- Ogg1 (8-oxoguanine DNA-glycosylase 1)

GO term: DNA-(apurinic or apyrimidinic site) endonuclease activity
Catalysis of the cleavage of the C-O-P bond in the AP site created when DNA glycosylase removes a damaged base, involved in the DNA base excision repair pathway (BER).
Identifier: GO:0003906
Synonyms: abasic deoxyendoribonuclease activity; AP deoxyendoribonuclease activity; apurinic deoxyendoribonuclease activity; apurinic/apyrimidinic endodeoxyribonuclease activity; apyrimidinic deoxyendoribonuclease activity; deoxyribonuclease (apurinic or apyrimidinic) activity
Parent terms: is a DNA endonuclease activity
Child terms with annotated genes: class II DNA-(apurinic or apyrimidinic site) endonuclease activity (1); class I DNA-(apurinic or apyrimidinic site) endonuclease activity (10)
